# Abnormal pelvic girdle bone morphology

Organism: Homo sapiens
Source: Human Phenotype Ontology gene annotations
Further genes annotated only to more specific terms: 593

An abnormality of the bony pelvic girdle, which is a ring of bones connecting the vertebral column to the femurs.

Genes with this phenotype in their diseases (66):
- ADA (adenosine deaminase): severe combined immunodeficiency, autosomal recessive, T cell-negative, B cell-negative, NK cell-negative, due to adenosine deaminase deficiency (OMIM:102700)
- ALDH18A1 (aldehyde dehydrogenase 18 family member A1): hereditary spastic paraplegia 9A (OMIM:601162)
- ANTXR1 (ANTXR cell adhesion molecule 1): GAPO syndrome (ORPHA:2067, frequent)
- B3GLCT (beta 3-glucosyltransferase): Peters plus syndrome (OMIM:261540)
- BAZ1B (bromodomain adjacent to zinc finger domain 1B): Williams syndrome (ORPHA:904, very frequent)
- BUD23 (BUD23 rRNA methyltransferase and ribosome maturation factor): Williams syndrome (ORPHA:904, very frequent)
- CEP120 (centrosomal protein 120): Jeune syndrome (ORPHA:474, very frequent)
- CLCN7 (Cl-/H+ antiporter 7): autosomal dominant osteopetrosis 2 (OMIM:166600)
- CLIP2 (CAP-Gly domain containing linker protein 2): Williams syndrome (ORPHA:904, very frequent)
- COL1A1 (collagen type I alpha 1 chain): osteogenesis imperfecta type 2 (OMIM:166210)
- COL1A2 (collagen type I alpha 2 chain): osteogenesis imperfecta type 2 (OMIM:166210)
- DNAJC30 (DnaJ heat shock protein family (Hsp40) member C30): Williams syndrome (ORPHA:904, very frequent)
- DYNC2H1 (dynein cytoplasmic 2 heavy chain 1): Jeune syndrome (ORPHA:474, very frequent)
- DYNC2I1 (dynein 2 intermediate chain 1): Jeune syndrome (ORPHA:474, very frequent)
- DYNC2I2 (dynein 2 intermediate chain 2): Jeune syndrome (ORPHA:474, very frequent)
- DYNC2LI1 (dynein cytoplasmic 2 light intermediate chain 1): Jeune syndrome (ORPHA:474, very frequent); Ellis-Van Creveld syndrome (ORPHA:289, frequent)
- EBP (EBP cholestenol delta-isomerase): X-linked chondrodysplasia punctata 2 (OMIM:302960)
- EIF4H (eukaryotic translation initiation factor 4H): Williams syndrome (ORPHA:904, very frequent)
- ELN (elastin): Williams syndrome (ORPHA:904, very frequent)
- EVC (EvC ciliary complex subunit 1): Ellis-Van Creveld syndrome (ORPHA:289, frequent)
- EVC2 (EvC ciliary complex subunit 2): Ellis-Van Creveld syndrome (ORPHA:289, frequent)
- FGFR2 (fibroblast growth factor receptor 2): Saethre-Chotzen syndrome (OMIM:101400)
- FGFR3 (fibroblast growth factor receptor 3): Hypochondroplasia (ORPHA:429, frequent)
- FKBP6 (FKBP prolyl isomerase family member 6 (inactive)): Williams syndrome (ORPHA:904, very frequent)
- FLNB (filamin B): spondylocarpotarsal synostosis syndrome (OMIM:272460)
- FUZ (fuzzy planar cell polarity protein): Caudal regression syndrome (ORPHA:3027, very frequent)
- GDF5 (growth differentiation factor 5): Acromesomelic dysplasia, Hunter-Thompson type (ORPHA:968, frequent)
- GLI1 (GLI family zinc finger 1): Ellis-Van Creveld syndrome (ORPHA:289, frequent)
- GNPAT (glyceronephosphate O-acyltransferase): rhizomelic chondrodysplasia punctata type 2 (OMIM:222765)
- GTF2I (general transcription factor IIi): Williams syndrome (ORPHA:904, very frequent)
- GTF2IRD1 (GTF2I repeat domain containing 1): Williams syndrome (ORPHA:904, very frequent)
- GTF2IRD2 (GTF2I repeat domain containing 2): Williams syndrome (ORPHA:904, very frequent)
- HHAT (hedgehog acyltransferase): Chondrodysplasia-difference of sex development syndrome (ORPHA:1422, very frequent)
- IFITM5 (interferon induced transmembrane protein 5): osteogenesis imperfecta type 5 (OMIM:610967)
- IFT140 (intraflagellar transport 140): Jeune syndrome (ORPHA:474, very frequent)
- IFT172 (intraflagellar transport 172): Jeune syndrome (ORPHA:474, very frequent)
- IFT80 (intraflagellar transport 80): Jeune syndrome (ORPHA:474, very frequent)
- KIAA0753 (KIAA0753): Jeune syndrome (ORPHA:474, very frequent)
- LIMK1 (LIM domain kinase 1): Williams syndrome (ORPHA:904, very frequent)
- LONP1 (lon peptidase 1, mitochondrial): CODAS syndrome (ORPHA:1458, frequent)
- LRP5 (LDL receptor related protein 5): autosomal dominant osteopetrosis 1 (OMIM:607634); autosomal dominant osteosclerosis, Worth type (OMIM:144750)
- METTL27 (methyltransferase like 27): Williams syndrome (ORPHA:904, very frequent)
- NCF1 (neutrophil cytosolic factor 1): Williams syndrome (ORPHA:904, very frequent)
- ORC1 (origin recognition complex subunit 1): Meier-Gorlin syndrome 1 (OMIM:224690)
- PHEX (phosphate regulating endopeptidase X-linked): X-linked dominant hypophosphatemic rickets (OMIM:307800)
- PRKACA (protein kinase cAMP-activated catalytic subunit alpha): Ellis-Van Creveld syndrome (ORPHA:289, frequent)
- PRKACB (protein kinase cAMP-activated catalytic subunit beta): Ellis-Van Creveld syndrome (ORPHA:289, frequent)
- RFC2 (replication factor C subunit 2): Williams syndrome (ORPHA:904, very frequent)
- RMRP (RNA component of mitochondrial RNA processing endoribonuclease): cartilage-hair hypoplasia (OMIM:250250); Cartilage-hair hypoplasia (ORPHA:175, occasional)
- RUNX2 (RUNX family transcription factor 2): Cleidocranial dysplasia (ORPHA:1452, occasional)
- SF3B4 (splicing factor 3b subunit 4): Acrofacial dysostosis, Rodríguez type (ORPHA:1788, frequent)
- SHOX (SHOX homeobox): Léri-Weill dyschondrosteosis (ORPHA:240, very frequent)
- SLC26A2 (solute carrier family 26 member 2): atelosteogenesis type II (OMIM:256050)
- SOST (sclerostin): sclerosteosis 1 (OMIM:269500)
- STX1A (syntaxin 1A): Williams syndrome (ORPHA:904, very frequent)
- TBL2 (transducin beta like 2): Williams syndrome (ORPHA:904, very frequent)
- TBX4 (T-box transcription factor 4): Coxopodopatellar syndrome (ORPHA:1509, frequent)
- TBXAS1 (thromboxane A synthase 1): Ghosal hematodiaphyseal dysplasia (ORPHA:1802, very frequent)
- TGFB1 (transforming growth factor beta 1): Camurati-Engelmann disease (ORPHA:1328, occasional)
- TMEM270 (transmembrane protein 270): Williams syndrome (ORPHA:904, very frequent)
- TTC21B (tetratricopeptide repeat domain 21B): Jeune syndrome (ORPHA:474, very frequent)
- TWIST1 (twist family bHLH transcription factor 1): Saethre-Chotzen syndrome (OMIM:101400)
- VANGL1 (VANGL planar cell polarity protein 1): Caudal regression syndrome (ORPHA:3027, very frequent)
- VCP (valosin containing protein): inclusion body myopathy with Paget disease of bone and frontotemporal dementia type 1 (OMIM:167320)
- VPS37D (VPS37D subunit of ESCRT-I): Williams syndrome (ORPHA:904, very frequent)
- WDR19 (WD repeat domain 19): Jeune syndrome (ORPHA:474, very frequent)

Genes in whose patients this phenotype was looked for and not seen (2):
- ANKH (ANKH inorganic pyrophosphate transport regulator): craniometaphyseal dysplasia, autosomal dominant (OMIM:123000, 0/3)
- RMRP : Metaphyseal Dysplasia without Hypotrichosis (OMIM:250460, 0/2)

Identifier: HP:0002644
Synonyms: Abnormal shape of pelvic girdle bone; Abnormality of pelvic girdle bone morphology
Parent terms: is a Abnormal appendicular skeleton morphology
Child terms with annotated genes: Abnormal hip bone morphology (599); Abnormal coccyx morphology (9); Aplasia/Hypoplasia involving the pelvis (79); Abnormal pelvis bone ossification (19); Abnormal greater sciatic notch morphology (22); Abnormal pelvis bone morphology (22)
